cysteine-dependent adenosine diphosphate thiazole synthase activity
Arabidopsis thaliana, Gene Ontology annotations

Catalysis of the reaction: [ADP-thiazole synthase]-L-cysteine + glycine + NAD(+) = [ADP-thiazole synthase]-dehydroalanine + ADP-5-ethyl-4-methylthiazole-2-carboxylate + 2 H(+) + 3 H2O + nicotinamide.

Identifier: GO:0160205
Synonyms: suicide thiamine thiazole synthase activity
Parent terms: is a pentosyltransferase activity
Aspect: molecular function
Evidence codes: EXP inferred from experiment; IEA electronic annotation

Genes annotated directly (1):
- THI1 (thiazole biosynthetic enzyme, chloroplast (ARA6) (THI1) (THI4)): enables, EXP PMID:8790291; IEA
